Phenotype: abnormal blood vessel lumen formation
Species: Mus musculus
Database: Mouse Genome Informatics, Mammalian Phenotype annotations of single-gene genotypes
Description: any anomaly in the process in which a developing blood vessel forms an endothelial lumen through which blood will flow; in vertebrates, the lumen of all blood vessels is lined and formed by endothelial cells; in both vasculogenesis and angiogenesis, lumen formation takes place in a cord of endothelial cells and involves a complex mechanism composed of endothelial cell repulsion at the cell-cell contacts within the endothelial cell cords, junctional rearrangement, and endothelial cell shape change
Identifier: MP:0020373
Synonyms: abnormal blood vessel lumenization
Parent terms: is a abnormal vascular development

Genes whose perturbation gives this phenotype (1):
- Dock4 (dedicator of cytokinesis 4): Dock4<tm1(NCOM)Mfgc>/Dock4<+> PMID:26129894
